Transcription factor: OTX2 (orthodenticle homeobox 2)
Species: Homo sapiens
Database: ChEA3, ReMap ChIP-seq library
Content: genes near the strongest ChIP-seq peaks of the factor, merged over experiments

Putative targets (1448):
MT-TG MT-ND3 MT-TR MT-ND4L MT-ND4 MT-CO3 MT-TH MT-TS2 MT-TL2 MT-ATP6 MT-ND5 MT-ATP8 MT-TK MT-CO2 MT-TD MT-TS1 MT-CO1 MT-TY MT-TC MT-TN MT-TA MT-TW MT-ND2 MT-TM MT-TQ
MT-TI MT-ND1 MT-TL1 MT-ND6 MT-TE MT-CYB MT-RNR2 MT-TV MT-TT MT-RNR1 MT-TP MT-TF LINC01985 RN7SL163P CXADR LINC00973 LINC01303 MIR5702 TM4SF18 ANXA1 PDGFC LINC01214 RPPH1-3P ASPH MIR4470
PDZD8 PHC2 DDX47 VIM VIM-AS1 PPP1R3C PTPRB TMEM244 LINC01891 DKK1 PRKG1-AS1 RN7SL151P ITGB8 MYPN LINC01363 PFDN1 LINC02869 LINC01818 RNU6-566P NREP COL11A1 ZNF217 RNF217 RNF217-AS1 LINC01392
LYRM1 RNU6-230P ERI2 DCUN1D3 LDHAL6B MAST4-AS1 VPS37B LINC02382 MIR548AD MIR21 RNU6-1117P GRIP1 RNU4-50P PRICKLE2 PAPPA IL18 TEX12 BCO2 RN7SL735P RN7SL107P RN7SL660P RNU7-45P PPM1B ARHGAP29 LAMB1
IGFBP7-AS1 RN7SKP143 SLC7A11-AS1 F2RL1 PDLIM5 IGFBP7 CASC19 CXCL6 ABCC5-AS1 TIGD2 AHR FAM13A TSC22D2 KCTD4 RNU4-80P SMAD3 MCU WHRN ANXA2 RNU6-907P RNA5SP180 ATP8B1 RN7SL706P CFLAR-AS1 ZNF609
GAPT RNU6-450P LPIN2 TMEM156 RN7SL35P KLHL5 DUSP6 RN7SL329P TENT5A MIR4709 RASSF6 POU2F1 CITED2 MIR30A MIR3686 LINC02240 ECT2 RNU6-925P THOC7-AS1 RNU6-653P LINC01621 OPCML-IT2 RAP2B ZNF608 OSGIN2
ANKMY2 THOC7 LINC01934 MIR297 SEMA3C ABCC5 TBPL2 HEXB MIR4676 DDAH1 RNU6-128P BZW2 SLC1A7 LINC00886 TM4SF20 UBC P3H2-AS1 RNU5B-1 DIRC1 MIR31HG SLITRK6 ENC1 CCN1 TRAK2 MIR5188
APH1B LINC02276 SPRY2 MIR548AJ1 RIMS2 SGIP1 RNU6-869P MIR100 PARP16 DPP4 SLCO1A2 LINC02258 RN7SL208P RN7SKP198 ASPM DPYSL3 RN7SKP37 PLIN2 ADAMTSL1 KIF13A P3H2 S1PR1 LINC01013 LINC02241 C3orf52
SLC38A2 LINC02542 LAMC1 INPP5F RNU5A-1 EVA1A RN7SL846P RNU7-55P LINC01878 RNU6-1324P F2R CDH17 LINC01787 TRDMT1 FSHR LINC02552 GNAT3 ACP6 ST7-AS2 LINC02454 RN7SL135P MLLT3 LINC02468 RNF150 LINC01010
ISCA2 FSD1L MARCHF10 LINC02360 KTN1 ARHGEF28 MIR548Q RNU6-189P LINC02205 ARHGEF12 RNA5SP276 CCDC26 PF4V1 GPRC5A NPC2 ATXN1 FAM13C PRTFDC1 RTN4 GARIN2 MTMR2 SLC7A11 NOAZFP CYP24A1 LRATD2
EXOSC9 S100A10 RNU6-1263P SERP2 BMP2 RNA5SP221 PCAT1 HSD17B2 RN7SL237P ADAT2 PEX3 LPP RNASE12 SNORD56B EPYC SMPX LINC02146 LINC02404 LEKR1 SPRED1 COLGALT2 SEC24D MIR3119-2 LINC02242 LINC02310
LPP-AS2 LINC01698 PYROXD1 ARHGAP35 ASB5 PTPN1 MIR1208 CUBN PDP1 RNA5SP205 LTBP2 RN7SL847P STAC POPDC2 CTXN3 AKAP7 GADD45A GNG12 MIR190A ST3GAL6-AS1 IL22 PLCH1 SPAG16 CDH18 RN7SL672P
CPA4 TLCD5 TM4SF1-AS1 TSEN15 HTR3D TM4SF1 RIC1 RN7SL398P GNG12-AS1 DCBLD2 LINC00692 C6orf141 ST3GAL6 TGFBR2 ERRFI1 MIR30C2 KIF18A METTL15 TMEM14EP AKIP1 RNU6-809P LINC02313 DENND2B PPP1R1C PRTG
LIVAR RNU6-663P ERI1 RNU2-48P CCNH RHOBTB3 SLC35F3 LINC01909 RASSF9 RN7SL261P MACROD2-IT1 LINC01614 LINC01638 GLIS3-AS1 HERC3 ME2 PPP3CA CCDC121 RNU4-30P GPAT3 ALCAM MIR6818 CTH SYNPO2 LINC01483
GPN1 SPATA9 NID2 TRAV39 RNU6-613P ADORA2B LINC01374 RNU6-494P RNASE11 RNU6-403P DIO2 MRPS10 BBOX1-AS1 ERCC5 NEBL PTPN4 MIR378D2 LINC01091 GSX2 LINC01605 NEBL-AS1 RN7SKP258 C5orf67 PALS1 RN7SL448P
RN7SKP228 TRAPPC3L PHLDB2 ATG14 NRP1 CD44-AS1 MIRLET7A2 CFAP299 RN7SKP241 PLCB4 ADAM12 LINC01833 NTMT2 CAPZA2 RNU6-1136P CRYBG1 MEX3C SLC19A2 RNU6-838P RAX LINC01080 RNU6-477P PTGER2 NKAIN2 CTAGE1
HIVEP1 C11orf16 B3GALT5-AS1 LINC02464 LINC01479 LINC01681 SCGN SPTLC2 XIRP2-AS1 ABLIM1 LRRC17 LINC01104 MFF CC2D2A RNU6-844P LINC01393 ERVH-1 MIR1284 LAMTOR3 FBN2 LAYN CPA2 ZNF366 RNU6-143P MANCR
CLPB ATL1 LINC01619 COL8A1 RNU6-157P ANKRD66 MIR614 USP10 RN7SL418P AGPAT4 MAP4K3 ADAM9 EXPH5 TM2D2 SLC3A1 MIR4785 IRS2 UGT2B7 LINC01886 LINC01655 SMAD2 UBE2J1 TANC2 TRAV40 MIR214
SIX3-AS1 SIX3 RNU6-10P RN7SL475P SNORA24B TMX3 CCDC102B RNU6-804P LINC00640 ARF6 RNU7-195P IQCJ-SCHIP1-AS1 RGS20 FHIP1A MIR4280 MIR2116 HERC4 AOPEP LINC02015 LINC01931 HARBI1 ATG13 RWDD1 ASMER1 NEUROG2
FMN2 ZNF705A SNORA59A RN7SL587P LINC01910 FBXL5 ZBED11 COMETT PLK2 SMIM43 RXFP1 FHIP1A-DT ME3 RNU2-71P OPN5 RN7SL346P IFI44L MIR4293 GUCA1B RN7SKP11 RNU7-80P LINC02039 TGFB2-OT1 RNU6-1226P PLS1
LINC02099 CFI RPL17 LINC00370 RPL17-C18orf32 LRRFIP2 RNU6-580P LINC00589 PRMT7 SLC7A6OS LINC02380 RNA5SP273 LINC02068 MBNL2 MEP1A LINC01204 SNORD58B CPB1 MALL RNU2-52P TRAF3IP2 LINC02174 SNORD58A LINC00862 RNU6-927P
SETD7 BACH2 LINC03042 FLRT2 LINC01028 LINC00332 TRAV41 FIBIN RNU7-13P MIR199A2 AMIGO2 NOL10 RN7SL832P DNM3OS RNU7-194P NOX4 NUDT6 BTG1 RNU6-765P PCED1B ASCL3 SNORD58C LINC01920 RN7SL762P AFG2A
RN7SL734P MIR155 ARHGAP18 LINC01447 CCDC77 LINC02331 KDM5A STAM ATP13A5-AS1 LINC02302 LINC02017 RNU2-24P GRIA1 MYOF SEMA6A-AS1 TMED7-TICAM2 EXOC6B RNU6-1212P UBXN4 RNU6-918P CALHM4 STAM-DT SNORA3B RNA5SP231 RNU6-1200P
PRMT9 VCAN-AS1 MFGE8 RN7SL1 PRKD1 MIR619 MALT1 MIR1539 ENTPD4 C18orf32 DHRS3 LAMA3 PTBP3 VXN RNU6-727P RNU6-469P ZNF281 NALF1-IT1 MIR181A2HG SNORA3A APP LINC01050 CNGB3 KCNJ16 RN7SKP46
SKIC8 LINC01354 RNA5SP235 MAPK8 EPHA5-AS1 LEPR SCARNA3 LINC00472 LEPROT MIR8066 LCA5 TMX4 CD55 RNU4-49P LGI1 SPATS2L DKK2 RNA5SP355 IL7R SCYL3 HKDC1 PARD6B BABAM2 PM20D2 RNU6-507P
RPL27A BST1 RNU6-560P RN7SL390P CD36 SEMA4B ANXA3 EPHA5 BMF-AS1 SNORA20B CHSY1 DAW1 LINC00330 RASAL2 MIR5010 CASC22 TNC RNU6-958P RNA5SP143 ITGB1 CARD18 TENM3-AS2 RN7SKP212 LINC01847 CMTM2
RASGRF2-AS1 RASAL2-AS1 CCDC172 SLIT2-IT1 C5orf46 HACD3 TXNRD1 RN7SKP244 ZDHHC3 RASGRF2 TBC1D12 GRM5-AS1 CREB3L2 FBXO9 NREP-AS1 STRADB ANXA5 GPA33 RNY4P34 RBKS LINC02161 CCDC181 RNU6-1023P AKR1D1 EXOSC7
KRT86 RN7SKP273 S100Z RNU6-524P PLCE1-AS1 GPCPD1 RNA5SP345 SPDL1 TES RN7SKP116 RNU6-251P RDX SNORD11 MIR204 LINC01826 GPR87 PDCD1LG2 VAV3 VAV3-AS1 TRUB1 LINC02915 PI15 CASC17 TANK PON1
ANXA10 ARHGEF3 LINC01412 GRAMD1C RN7SL269P RASSF8-AS1 RASSF8 MYOZ2 RNU6-19P RNU6-534P RNU6-435P POLR2M BIVM RNA5SP365 NKIRAS1 PLSCR2 POGLUT2 MIR6500 LINC00519 IFIT2 ACTN2 KRT7-AS LARS1 ARPP21-AS1 RNU6-42P
FAM110B MIR4421 RNU4-90P EPG5 GRAMD2B EFHC1 SNORA1B SDR42E1 GALNT7 EIF4A2 SNORD2 MIR1248 SNORA81 SNORA63 SNORA4 RNA5SP30 CHIC2 SNORD11B RNU6-1045P BTN2A2 RNU6-210P RUNX2-AS1 MRPS6 SLC5A3 KLHL2
ANKRD27 RNA5SP344 MIR30D THRB-IT1 SLC39A8 RAI14 RN7SL570P LINC02225 NUDT19 RNU6-34P CXCL1 IL15 MIR3161 LINC00474 RNU6-1129P KBTBD8 PAPSS2 HOATZ LINC01911 ACTBL2 BCL10 SFTA1P PSKH2 AMBRA1 MME-AS1
TMTC1 GABRR2 STOM OSBPL9 CRPPA RNA5SP117 RNU7-20P TOP1 UACA SLN DDR2 RN7SL397P LETM2 TXNDC2 AKR1B10 TMEM192 RNU6-567P MLIP NCOA4 LRR1 LOXL2 RNU6-710P PRELID2 RNY3P9 RNU6-1035P
IL33 DOCK4 RGS9BP ATG7 ZNF277 SLC2A5 KIF23 TRIM2 MIR4794 MIR4660 MIR4789 TRAM2 HEATR5A NR1D2 LINC01602 CMTM1 RNA5SP189 LINC01762 LINC01713 RPS29 CCNA1 TGFBR1 LINC02881 KITLG ITGAV
SBF2 TRAM2-AS1 RNU2-15P MIR548G CASC6 ZMYND8 KRAS RBM24 EIF2AK3 VCL MTRNR2L3 RAE1 RNU7-124P NARS2 TMEM201 RNU1-93P GEM ZFPM2-AS1 CAP1 CDC42EP4 SLC4A1AP IL26 PLA2G7 MIR155HG TAB2-AS1
LAMA4 EFEMP1 CSNK1G1 TNFRSF10A-AS1 MSANTD2 TMED7 FOXD1-AS1 MARCHF5 RNU4ATAC9P CPEB3 WASHC5 CAPN2 MIR6730 RNF139-DT ADCY8 CD164 A1CF SUPT7L MIR34C NSMCE2 RNF139 NCOA7 GPR135 IQCJ-SCHIP1 GPRC5D-AS1
PIGK RAPGEF6 TRIM66 ANXA4 MMP10 ZSWIM6 LINC01132 PLPP4 ITGB1-DT HTR1E RNU1-117P RNU6-415P MIR610 STAMBPL1 LINC00861 NT5DC4 CCDC80 KIF14 CCDC90B KTN1-AS1 RDUR MIR34B CFLAR LINC01213 KRT7
SLAIN2 STK31 CCDST DDX60L RNA5SP534 ZFX-AS1 ZFX USP3-AS1 FBXL22 KRT8 RN7SL333P RNA5SP96 PALM2AKAP2 NIBAN1 IFNA5 SLIT2 RNU6-645P RNU6-522P CENATAC CHML SPNS2 ADPGK ADPGK-AS1 FSHB ITGA4
CLEC3B RNU6-454P RN7SKP66 MYEOV LINC02307 RNU6-908P IFT43 MIR30B RNU7-190P COL4A3 F3 RNU6-1105P MAP3K20 MIR181A1HG OSBPL6 ISYNA1 LINC00709 LINC02410 BTG4 CTNNAL1 FOXD1 COL4A4 NRIP1 MIR1262 RNU6-400P
NANS ATP6V1H SLC7A8 RNU6-503P FZD2 PLCE1-AS2 MIR613 RNU6-1216P ABRAXAS1 RB1CC1 RNU6-270P ZNF668 DYNC1H1 CPEB4 RNU6-813P CDCA7L DNAJC13 MIR378G ZNF646 KRT18 PDE7B PSPH RNU6-665P CCT6A GAR1
MTERF1 SIK3 TTLL4 TNFSF15 KPNA1 TTC8 KERA LINC01111 COX17 KIF13B MBNL1 LINC01600 LINC02521 MIR1293 ACKR4 TM4SF4 RN7SL108P MRTFA RN7SKP4 RBMS1 DHRS9 IRF4 STAMBP THRB-AS1 ANGPT2
IMMP2L RNY1P2 ATP6V1C2 SIAH2 SIAH2-AS1 GORAB PLSCR1 SH3BP5 RPL34-DT TRAJ23 TRAJ22 TRAJ21 TRAJ20 TRAJ19 TRAJ18 TRAJ17 TRAJ16 TRAJ14 TRAJ13 TRAJ12 TRAJ11 TRAJ10 TRAJ9 TRAJ7 TRAJ6
TRAJ5 TRAJ4 TRAJ3 TRAJ2 TRAJ1 RN7SKP13 PDE4B AP1S2 RPL34 RNU6-15P RN7SKP2 DYNC2LI1 CFAP45 MIR4259 ADRB1 RAF1 GSTZ1 POMT2 SOX9 MIR320C2 IRF1 GCNT1 FBXO36 CLMP RNU7-200P
ATP6V1B2 THRB EIF2B1 GTF2H3 RNU6-1261P UPB1 TRAJ24 RNF212B RPEL1 RNVU1-33 DGKB ARSI CDV3 STARD9 DMXL1 RBM27 ZNF438 LACTB TYW2 RNU6-733P ARHGAP12 BICD1 RFESD SLC16A12-AS1 TMEM87B
SEC14L2 EPSTI1 TRAC C9 HNRNPU RN7SL547P LINC01375 RNU6-951P SNORA22B UBE2H RNU6-412P MRO RN7SKP272 IL1A LINC01799 RNU6-475P RN7SL474P LINC01554 DCP2 RAB3IP RBBP8 RNU6-311P NSD3 RNU6-564P ADAMTS1
ANO6 LINC01877 SCHLAP1 LINC02272 ADORA2A-AS1 RHOJ CCNA2 LMOD2 GALK2 COPS2 RN7SKP35 MIR4303 RNU6-163P LRP1B SPOPL BBS12 ARMC9 RNA5SP290 MIR3128 TRAJ25 HORMAD2-AS1 MIR181B1 GK2 RNU6-169P JHY
TRIP12 LINC00882 LINC01109 ADM SNORA15 SUMF2 RNU6-38P DUBR SYNE3 MIR181A1 LINC01385 MAB21L1 MIR7705 LOX FNBP1L FGF5 RNU6-27P MIR4307 DENND6A-DT TRAJ26 SHROOM3 KDM2B RNU6-1004P MRPL44 RNF215
LINC02399 DCN ATXN10 DENND6A HORMAD2 COX20 JMJD1C REEP3 BCAT1 STON2 CDK17 LINC02020 RNU6-1195P RNU6-268P ZMYM5 ADAMDEC1 RN7SL452P BTN3A2 RNU6-1138P BTN3A1 GTF2F2 ARL5B LINC03041 RSL1D1 LYN
TMC1 DPP8 WDR44 MTHFD2L MALSU1 NSUN6 VPS13C ZNF791 PKD2 ST8SIA1 ATP2C1 CILK1 TNFRSF10D MIR4463 RN7SL653P MIR5092 MIR125B1 C1orf116 RNU6-1092P TAB2 GPR19 AFDN-DT AFDN EPM2A CCN2
CFH MAB21L2 ELOVL2 ENPP2 PSD3 CEP44 OSTN-AS1 RN7SL341P MIR4654 NDUFS7 KCNQ5-AS1 RN7SL753P SEMA3A POC1B-GALNT4 RNF144B ITGB6 PFDN4 ATG16L2 AKR1E2 TNPO1 FOXR1 SLC10A7 RNU7-107P IFTAP PAN3
AKIRIN2 ADAMTS9 ADAMTS9-AS2 RNA5SP456 TARBP1 AKR1B1 FBXO8 RN7SL531P POC1B DELEC1 ATP13A3 LINC01832 MIR4776-1 RNA5SP222 LINC01423 MIR6070 RNU4-92P RN7SL624P RNY3P1 PAN3-AS1 EFR3A LINC01218 AQP11 POC1B-AS1 PRKACG
EMP1 CHST11 ELOVL2-AS1 NAMPT NAGLU WDR33 DUSP10 CDKN1B RNU6-411P PRDX6 TSPAN14 MATN2 NUDT16 RNU6-247P GLIS1 DNAJC15 LINC00601 RNU6-1009P SOAT1 PDE5A WWC2 LPIN1 ALDH1A1 CWC22 MIR561
PITX2 SNORD70 LINC02333 CNTN3 RN7SL869P WWC2-AS2 TRAJ27 ABCB5 COL21A1 GALNT6 SLC4A8 PIP4P2 GNS LINC02180 MARCHF6 RNU6-428P EZR PIGX JAKMIP2-AS1 RNU6-1218P S100A6 GJD4 PFKFB2 NRROS SLC25A33
SOCS6 LINC00919 DOK5 LINC02004 RNU6-998P LINC01895 TOPBP1 GALNT4 ZNF92 RTKN2 PTPRE FNIP2 NTN4 BMP6 HYCC1 RNU105B LINC02101 GNL3 ANKRD7 GJA5 HAUS6 RNU6-61P CA3-AS1 CA2 TRAJ28
OR51B4 RN7SKP34 PARD3 PARD3-DT MIR4286 C8orf74 RNA5SP252 BAALC-AS1 RN7SKP123 ATP13A3-DT IQCM RNA5SP167 EZR-AS1 C3orf49 LINC00705 SLC27A2 RN7SL44P LINC02901 RNU6-1331P RGS4 RNU6-395P FZD6 CMSS1 LDLRAP1 ATR
PPP1R14D DNAJC17 ZFYVE19 RNU6ATAC18P LINC02902 KCNMA1-AS3 ATP8B4 C2CD4A KIRREL1-IT1 PPRC1 NOLC1 LINC01474 LINC00396 RN7SL178P RN7SL704P LINC01813 RNU6-26P USP48 MGP TCOF1 LINC01885 ACTL7B SLC2A12 MTFP1 MUSK
PUM3 BLOC1S5 TIGD6 ZBTB38 PCOLCE2 BLOC1S5-TXNDC5 HSD17B3 EHF MYOSLID LINC01802 ZSCAN20 KCNH3 RNU6-892P PAQR8 PICALM ARL4A TRAV38-2DV8 NHLRC2 GSK3B LINC00613 TTLL6 CALCOCO2 P2RY13 MIR4450 RNU6-90P
MIR4795 CBX5 KCNJ2 EEF1E1-BLOC1S5 HNRNPA1 RFK EEF1E1 H2AZ1 MIR31 RNU6-1093P DYRK2 CAMK2A IL17RD DPYD-AS1 DCLRE1A BEST3 TRAJ29 LINC02209 LINC00687 AP1S3 RNA5SP385 RNU6-301P RNU7-10P HELZ TMEM245
TLR4 LINC02149 MIR6512 GNB1 MIR3194 CYSTM1 HAPLN3 RPTN CDC6 L3HYPDH GNPDA2 JKAMP LINC02024 SACK1C SREK1 IGF1R SCEL MIR1255A RAG2 HMGXB3 KCNJ2-AS1 UBE2U SMIM13
